# Regulation Of Commissural Axon Pathfinding By SLIT And ROBO R-HSA-428542

Organism: Homo sapiens
Source: Enrichr library Reactome 2022
Set type: genes taking part in a curated pathway
Resource: https://reactome.org/download-data

Genes (9):
- DCC (DCC netrin 1 receptor)
- NELL2 (neural EGFL like 2)
- NTN1 (netrin 1)
- ROBO1 (roundabout guidance receptor 1)
- ROBO2 (roundabout guidance receptor 2)
- ROBO3 (roundabout guidance receptor 3)
- SLIT2 (slit guidance ligand 2)
- SLIT3 (slit guidance ligand 3)
- SRC (SRC proto-oncogene, non-receptor tyrosine kinase)
